Relations of Homo sapiens MESP2 in curated interaction databases, through Pathway Commons

MESP2 interacts with ACSL1 (BioGRID) [PMID 33961781]; SLC25A15 (BioGRID) [PMID 33961781]; TCF12 (IntAct/BioGRID) [PMID 26186194, 28514442, 33961781]; TCF3 (IntAct/BioGRID) [PMID 26186194, 28514442, 33961781]; TCF4 (IntAct/BioGRID) [PMID 26186194, 28514442, 33961781]; TUSC2 (BioGRID) [PMID 33961781]; USP34 (BioGRID) [PMID 33961781].